BL5845 (CCDC82)
Homo sapiens, Harmonizome dataset NURSA Protein Complexes

Set type: protein complex
Association: protein-protein complex associations by identification of protein in complex recovered using IP-MS
Measurement: protein complex by immuno-precipitation followed by mass spectrometry

Genes (78):
- ITGAM (integrin subunit alpha M)
- TUBB4B (tubulin beta 4B class IVb)
- FHL3 (four and a half LIM domains 3)
- HNRNPU (heterogeneous nuclear ribonucleoprotein U)
- DDX17 (DEAD-box helicase 17)
- HSPA6 (heat shock protein family A (Hsp70) member 6)
- PCBP1 (poly(rC) binding protein 1)
- HCFC1 (host cell factor C1)
- TRIM29 (tripartite motif containing 29)
- HSPA1B (heat shock protein family A (Hsp70) member 1B)
- SMARCC2 (SWI/SNF related BAF chromatin remodeling complex subunit C2)
- LYZ (lysozyme)
- DSG1 (desmoglein 1)
- DLST (dihydrolipoamide S-succinyltransferase)
- DLD (dihydrolipoamide dehydrogenase)
- JUP (junction plakoglobin)
- CCDC82 (coiled-coil domain containing 82)
- NUMA1 (nuclear mitotic apparatus protein 1)
- HSPA2 (heat shock protein family A (Hsp70) member 2)
- ARMC8 (armadillo repeat containing 8)
- C4B (complement C4B (Chido/Rodgers blood group))
- TUBB6 (tubulin beta 6 class V)
- DBT (dihydrolipoamide branched chain transacylase E2)
- RPL13 (ribosomal protein L13)
- KNSTRN (kinetochore localized astrin (SPAG5) binding protein)
- RANBP10 (RAN binding protein 10)
- UBA52 (ubiquitin A-52 residue ribosomal protein fusion product 1)
- RPLP0 (ribosomal protein lateral stalk subunit P0)
- EEF1G (eukaryotic translation elongation factor 1 gamma)
- TUBB (tubulin beta class I)
- RUVBL1 (RuvB like AAA ATPase 1)
- NUCLEOLIN (nucleolin multifunctional protein)
- VIM (vimentin)
- HSPD1 (heat shock protein family D (Hsp60) member 1)
- TUBA3E (tubulin alpha 3e)
- CSTA (cystatin A)
- HSP90AB1 (heat shock protein 90 alpha family class B member 1)
- ACTG2 (actin gamma 2, smooth muscle)
- RPS8 (ribosomal protein S8)
- HSP90AA1 (heat shock protein 90 alpha family class A member 1)
- FLNA (filamin A)
- RAB33B (RAB33B, member RAS oncogene family)
- SMCHD1 (structural maintenance of chromosomes flexible hinge domain containing 1)
- CFAP100 (cilia and flagella associated protein 100)
- CALML5 (calmodulin like 5)
- H2AC7 (H2A clustered histone 7)
- TUBB2A (tubulin beta 2A class IIa)
- API5 (apoptosis inhibitor 5)
- CPSF7 (cleavage and polyadenylation specific factor 7)
- YPEL5 (yippee like 5)
- PRPF40A (pre-mRNA processing factor 40A)
- HSPA1L (heat shock protein family A (Hsp70) member 1 like)
- PAICS (phosphoribosylaminoimidazole carboxylase and phosphoribosylaminoimidazolesuccinocarboxamide synthase)
- ACTG1 (actin gamma 1)
- OGDH (oxoglutarate dehydrogenase)
- EEF1A1 (eukaryotic translation elongation factor 1 alpha 1)
- LMNA (lamin A/C)
- GID8 (GID complex subunit 8 homolog)
- DLAT (dihydrolipoamide S-acetyltransferase)
- HSPA5 (heat shock protein family A (Hsp70) member 5)
- FHL2 (four and a half LIM domains 2)
- DCD (dermcidin)
- HSPB1 (heat shock protein family B (small) member 1)
- TAF10 (TATA-box binding protein associated factor 10)
- HSPA8 (heat shock protein family A (Hsp70) member 8)
- NUDT21 (nudix hydrolase 21)
- GFI1 (growth factor independent 1 transcriptional repressor)
- TPR (translocated promoter region, nuclear basket protein)
- TUBA1C (tubulin alpha 1c)
- UBQLN4 (ubiquilin 4)
- EEF1A2 (eukaryotic translation elongation factor 1 alpha 2)
- RANBP9 (RAN binding protein 9)
- ACSL5 (acyl-CoA synthetase long chain family member 5)
- RPLP2 (ribosomal protein lateral stalk subunit P2)
- CPSF6 (cleavage and polyadenylation specific factor 6)
- DDX5 (DEAD-box helicase 5)
- PDHX (pyruvate dehydrogenase complex component X)
- RPL19 (ribosomal protein L19)
